Set: ascmediated
Species: Homo sapiens
Database: Harmonizome dataset GeneRIF Biological Term Annotations
Set type: biological term
Association: gene-biological term associations from literature-supported statements describing functions of genes
Measurement: association by literature curation

Genes (7):
CASP8 CASP1 PYCARD CXCL8 CFLAR NFKB1 BID
